Organism: Homo sapiens
Source: KEA3, PhosphoNetworks.rawKSI library
Content: substrates found on protein microarrays (PhosphoNetworks)

Substrates (26):
- CHGB (chromogranin B)
- CSRP3 (cysteine and glycine rich protein 3)
- ECHS1 (enoyl-CoA hydratase, short chain 1)
- EXOSC7 (exosome component 7)
- EZH1 (enhancer of zeste 1 polycomb repressive complex 2 subunit)
- GNA12 (G protein subunit alpha 12)
- HLCS (holocarboxylase synthetase)
- HMGN3 (high mobility group nucleosomal binding domain 3)
- HSFX1 (heat shock transcription factor family, X-linked 1)
- KLHL3 (kelch like family member 3)
- MAPK7 (mitogen-activated protein kinase 7)
- MDM4 (MDM4 regulator of p53)
- MLX (MAX dimerization protein MLX)
- MYRF (myelin regulatory factor)
- NDUFB4 (NADH:ubiquinone oxidoreductase subunit B4)
- NOC2L (NOC2 like nucleolar associated transcriptional repressor)
- OTUD7B (OTU deubiquitinase 7B)
- PAGE4 (PAGE family member 4)
- PPP2R1A (protein phosphatase 2 scaffold subunit Aalpha)
- SSBP4 (single stranded DNA binding protein 4)
- TBC1D10B (TBC1 domain family member 10B)
- TOX (thymocyte selection associated high mobility group box)
- TRERF1 (transcriptional regulating factor 1)
- WDR45B (WD repeat domain 45B)
- ZHX1 (zinc fingers and homeoboxes 1)
- ZSCAN20 (zinc finger and SCAN domain containing 20)

Kinase: PKN3 (protein kinase N3)
